# SKIL (SKI like proto-oncogene)

Organism: Homo sapiens
Source: ChEA3 tissue library, upper GI
Content: genes co-expressed with the factor in samples of this tissue

Co-expressed genes (300):
DST, PSD3, USP34, BRWD1, TRPC4, TAS2R19, AC019070.1, CDC42BPA, SYNE2, AC097721.1, PCNX1, DPY19L3, HECTD1, ARHGEF1, PCDHGB3, LNPEP, UTRN, TAS2R46, DENND4C, PTPDC1, ZNF354B, WDR74, RP11-673D15.9, SAMD9L, RP1-37M3.8,
MACF1, MIA3, ST3GAL6, RLBP1, SMG1, DNM1P34, DDX17, APPL2, SACK1A, EXOC8, ARMC12, CTD-2213F21.1, ST13P21, HNRNPH1, KMT2C, WASF1P1, HMGB3P9, RP11-311B14.1, PHC3, RP11-56B16.2, FBN1, AC005477.1, OR7E104P, CDH19, PDGFRA,
SULT1E1, PLCG2, CCDC47, TERF1P4, RAD54L2, RPS3AP42, CD163L1, TAS2R20, SYNE1, NARS1P2, RP4-597J3.1, RGPD6, PIEZO2, TXNDC16, AP004289.2, GAS7, AC027612.3, PPP1R2P4, TIPE3, OGT, PIGFP2, BNIP3P17, CWF19L2, SACS, AGKP1,
CTB-78O21.1, BIRC6, RP11-397J20.1, RPL7P14, ZNF638, KCTD12, MIB1, MGA, RP5-1100E15.4, VCAN, BNIP3P10, PHF3, CTD-2540L5.9, ADGRL2, NSD1, SETD2, MYSM1, FCF1P5, ZBTB37, TMEM132C, TP53INP1, RP11-315D13.1, GASK1A, ASPH, C9,
BLTP1, DOCK1, SH3BGRL2, COL10A1, MTND4P19, NIPBL, ITPR2, VPS13C, TAS2R3, SMCHD1, U51561.1, CLTC, SIK2, COL3A1, MPZ, IGFBP5, BTK, ASH1L, RANBP6, B4GALNT2, ATP7B, IFNK, RTP4, DDX6, FRYL,
RPS12P23, CHD9, ATF7IP2, AC004022.8, BNIP3P40, TAS2R31, GPBP1, ARHGEF12, MMRN1, ADAMTS16, SHLD2P2, CPD, ACER2, SULT1C2, ARHGAP5, CTD-2566J3.2, SETX, AC012513.4, ILF2P1, POLR3DP1, DCUN1D4, FSBP, RANBP2, RBPMSLP, MTND4P23,
GJA1P1, PHACTR2P1, RBBP6, CALU, HPGD, ADGRG6, RP11-474L11.5, EPS15, FER1L6, USP17L7, EDDM3CP, MTND4P20, RP11-471G13.5, TAS2R43, ZNF81, SLC4A7, ZNF521, CFP, TAS2R15P, SECISBP2L, RP11-317F20.2, SULT1C3, HEATR5B, CCKAR, AC006994.1,
RIMBP3B, FTLP2, TIPE2, FUT9, ZMYM4, TOR1AIP2, DICER1, GPRIN3, RP11-225N10.3, RPS2P4, NPIPB9, IBTK, XRN1, ATF7IP, BRAF, PIK3C2A, MTCO3P29, RPL21P1, ADAM1B, NANOGP5, PRMT1P1, SPTBN1, IVNS1ABP, SEMA5A, SF3B1,
FAT3, MMP16, COL12A1, QKI, AC007000.10, MDN1, GLUD1P3, RP11-288K12.1, RP11-737O24.3, SAR1B, RTTN, ARRDC3, VPS13B, GPR17, FAM135A, CEP350, PI15, WASHC4, TIGD1, OLFML1, NCOA2, CTNND1, SFRP1, LRP6, RP11-674I16.1,
RUBCNL, RIMBP3C, MTCO1P28, PTAR1, USP9X, RP11-638L3.4, RP11-216N14.7, IL6ST, AC005077.8, RP11-72B4.2, GCNT1, MED13, VPS8, AC009091.1, EIF2S2P3, NAP1L1P1, AP004290.1, NBEAL1, RP11-648L3.1, PDE5A, H1-5, USP24, GALNT10, BTAF1, RP11-284B18.3,
CDV3, SMG1P3, TLE3, LGR4, NPEPPS, COLQ, SUMO2P1, MUC5AC, FTH1P2, PANK3, TMEM14EP, PTCH2, LIFR, COL14A1, RBL1, TPT1P10, ZNF445, LCP2, TRPC5, DDX3X, CRIPTOP6, SNRPGP18, LIPF, ACOX1, FAM177B,
PHB1P13, LYST, RAD54B, RP11-767L7.1, DAZ4, RP11-618N24.1, UBR3, FREM2, MAP3K8, CTNNB1, LRIG3, RPL12P31, BMP2KL, AF228730.13, OR13G1, ARHGAP31, LAMB1, DPEP2, GBA3, CLDN18, RP11-575G13.2, KCNK13, RP11-797J4.1, RP11-603K19.1, SLC12A2
